# Smith-Lemli-Opitz Syndrome

Organism: Homo sapiens
Source: Enrichr library DisGeNET
Set type: genes associated with a disease
Resource: https://www.disgenet.org

Genes (17):
ABCA1, APEX1, APOE, DHCR24, DHCR7, FDFT1, FZD1, FZD5, GJB6, HTR1A, LDLR, PAX6, SAFB, SC5D, SHH, SLC67A1, STS
